Organism: Homo sapiens
Source: Gene Ontology annotations
Aspect: biological process
Evidence codes: IBA biological aspect of ancestor; IDA direct assay; IEA electronic annotation; IMP mutant phenotype; ISS sequence or structural similarity

Genes annotated directly (15):
- UFL1 (UFM1 specific ligase 1): involved in, IDA PMID:32160526; IBA
- RETREG3: involved in, IMP PMID:33826365; IEA
- RETREG1: acts upstream of or within, IMP PMID:31006538 | involved in, IMP PMID:26040720; IMP PMID:31930741; IEA; IBA
- UFC1 (ubiquitin-fold modifier conjugating enzyme 1): involved in, IMP PMID:32160526; IBA
- UBAC2 (UBA domain containing 2): involved in, IMP PMID:39284914
- STING1 (stimulator of interferon response cGAMP interactor 1): involved in, ISS; IBA; IEA
- TEX264 (testis expressed 264, ER-phagy receptor): acts upstream of or within, IDA PMID:31006538; IMP PMID:31006538 | involved in, IMP PMID:31006537; IMP PMID:31006538; IBA
- GABARAP (GABA type A receptor-associated protein): involved in, IDA PMID:39284914
- RTN3 (reticulon 3): acts upstream of or within, IMP PMID:31006538
- BNIP3 (BCL2 interacting protein 3): involved in, IMP PMID:22505714; IBA
- SEC62 (SEC62 preprotein translocation factor): acts upstream of or within, IMP PMID:31006538
- UBA5 (ubiquitin like modifier activating enzyme 5): involved in, IMP PMID:32160526
- UFM1 (ubiquitin fold modifier 1): involved in, IMP PMID:32160526; IBA
- DDRGK1 (DDRGK domain containing 1): involved in, IDA PMID:32160526
- CCPG1 (cell cycle progression 1): acts upstream of or within, IMP PMID:31006538

Genes annotated directly: involved in, IBA (11):
- ATG2A (autophagy related 2A)
- ATG2B (autophagy related 2B)
- ATG9A (autophagy related 9A)
- ATG9B (autophagy related 9B)
- RB1CC1 (RB1 inducible coiled-coil 1)
- RETREG2
- SNX30 (sorting nexin family member 30)
- SNX7 (sorting nexin 7)
- ULK1 (unc-51 like autophagy activating kinase 1)
- ULK2 (unc-51 like autophagy activating kinase 2)
- ULK3 (unc-51 like kinase 3)

GO term: reticulophagy
The selective autohagy process in which parts of the endoplasmic reticulum are loaded into autophagosomes, delivered to the vacuole, and degraded in response to changing cellular conditions.
Identifier: GO:0061709
Synonyms: autophagy of the endoplasmic reticulum; autophagy of the ER; endoplasmic reticulum autophagy; ER autophagy; ER-phagy
Parent terms: is a macroautophagy
